Abnormal Wound Healing MP:0005023
Mus musculus, Enrichr library MGI Mammalian Phenotype Level 4 2024

Set type: genes associated with a phenotype
Resource: http://www.informatics.jax.org/

Genes (16):
Spp1 Fga F9 Slpi Ccr2 Ptgs1 Gsn Plec Rac2 Cpb2 Il22 Mdk Ppm1a Il6ra Ptgs2 Hspb1
